Organism: Gallus gallus
Source: Gene Ontology annotations
Aspect: biological process
Evidence codes: IBA biological aspect of ancestor; IEA electronic annotation

Genes annotated directly (1):
- NEXMIF (neurite extension and migration factor): involved in, IBA

Genes annotated directly: involved in, IEA (4):
JAM3 CYP1B1 ACER2 EPHA2

Further genes annotated to more specific terms (2):
SWAP70, WNK1

GO term: negative regulation of cell adhesion mediated by integrin
Any process that stops, prevents, or reduces the frequency, rate, or extent of cell adhesion mediated by integrin.
Identifier: GO:0033629
Synonyms: negative regulation of cell adhesion mediated by integrin complex
Parent terms: is a negative regulation of cell adhesion; is a regulation of cell adhesion mediated by integrin
Regulates: negatively regulates cell adhesion mediated by integrin
Child terms with annotated genes: negative regulation of cell-cell adhesion mediated by integrin (2)
